Gene-disease associations from all sources, text mining included, DisGeNET
Organism: Homo sapiens
Each line gives the genes, then the name.

OSTM1 -> Osteopetrosis, Autosomal Recessive 5
PLEKHM1, CLCN7, TCIRG1 -> Osteopetrosis, Autosomal Recessive 6
TNFRSF11A, SLC29A3 -> Osteopetrosis, Autosomal Recessive 7
TNFSF11, TNFRSF11A -> Osteopetrosis, mild autosomal recessive form
LEMD3 -> Osteopoikilosis, Isolated
LRP5, WNT1 -> Osteoporosis in children
VTN, SARM1, MAL2 -> Osteoprotegerin test
MYC -> Osteosarcoma Arising in Paget Disease of Bone
CD44, ERBB2, MIR1225 -> Osteosarcoma recurrent
CLCN7, PLEKHM1, TCIRG1, SLC39A14 -> Osteosclerosis of the base of the skull
MYOM2 -> Osteosclerotic Myeloma
GLA, HBB, TSC2, KLHL3 -> Other License Status
ACHE -> Other acute reactions to stress
GSR, FOXO4 -> Other alcohol-induced mental disorders
DSP, JUP, RPSA, RYR2 -> Other cardiomyopathies
GALNT3, KL -> Other chondrocalcinosis
FAN1 -> Other chronic tubulo-interstitial nephritis
RAG2 -> Other combined immunodeficiencies
MAML3 -> Other congenital anomalies of heart
EML1 -> Other congenital anomalies of nervous system
KERA -> Other congenital corneal malformations
GJB2 -> Other congenital ichthyosis
IFT140 -> Other congenital malformation syndromes with other skeletal changes
BMP4, PITX2, PITX3, TSC1 -> Other congenital malformations of anterior segment of eye
FLNB -> Other congenital malformations of spine, not associated with scoliosis
TP53BP2, FREM1 -> Other deletions of part of a chromosome
FYN -> Other dermatoses
MMUT, BCKDK, CD320 -> Other disorders of branched-chain amino-acid metabolism
SREBF1, SREBF2 -> Other disorders of lipoid metabolism
HOXA13 -> Other doubling of uterus
PNKD -> Other dystonia
ITGB4, LAMA3, LAMB3, LAMC2 -> Other epidermolysis bullosa
ATP1A2, CACNA1A -> Other forms of migraine
ATXN2, SH2B3 -> Other headache syndrome
SLC6A2 -> Other heart block
CLCNKA, KCNJ1, SLC12A1, BSND -> Other hyperaldosteronism
AMELX, BGLAP, PTH -> Other hypoparathyroidism
PDCD10, CCM2 -> Other malformations of cerebral vessels
MYH9, ITGA2B, ITGB3 -> Other primary thrombocytopenia
ZIC1, TUBB2B -> Other reduction deformities of brain
